PMC3433394-NIHMS49338-supplement-2.xls-ST-5b GRAIL FI GW SNPs-CANDIDATE GENE S MASTL
Homo sapiens, Enrichr library Rummagene kinases

Study: PMC3433394
Set type: gene sets mined from supplementary tables of open-access papers
Resource: https://rummagene.com/

Genes (19):
- RSPO3 (R-spondin 3)
- ACMSD (aminocarboxymuconate semialdehyde decarboxylase)
- TCF7L2 (transcription factor 7 like 2)
- ANKRD55 (ankyrin repeat domain 55)
- PPARG (peroxisome proliferator activated receptor gamma)
- FAM13A (family with sequence similarity 13 member A)
- PPP1R3B (protein phosphatase 1 regulatory subunit 3B)
- PDGFC (platelet derived growth factor C)
- NCF1 (neutrophil cytosolic factor 1)
- NCF1C (neutrophil cytosolic factor 1C (pseudogene))
- PEPD (peptidase D)
- COBLL1 (cordon-bleu WH2 repeat protein like 1)
- SLC30A3 (solute carrier family 30 member 3)
- NUP37 (nucleoporin 37)
- ARL15 (ARF like GTPase 15)
- PPARD (peroxisome proliferator activated receptor delta)
- NCF1B (neutrophil cytosolic factor 1B (pseudogene))
- SLC30A10 (solute carrier family 30 member 10)
- TET2 (tet methylcytosine dioxygenase 2)
